dystonia 30
Caenorhabditis elegans, Alliance of Genome Resources disease annotations

A dystonia characterized by the onset of symptoms in the first decades of life, with oromandibular, cervical, bulbar, or upper limb dystonia, and usually show slow progression to generalized dystonia. Some patients may lose ambulation and have neurocognitive impairment, including mild intellectual disability or psychiatric manifestations with has material basis in heterozygous mutation in the VPS16 gene on chromosome 20p13.

Identifier: DOID:0060937
Synonyms: DYT30; VPS16-associated disorder; VPS16-related condition
Parent terms: is a autosomal dominant disease; is a dystonia
Evidence codes: IEA electronic annotation

Associated genes (1):
- vps-16 (Vacuolar protein sorting-associated protein 16 homolog): implicated via orthology, IEA based on VPS16 (Hsa)
